rno-miR-362-3p
Rattus norvegicus, miRDB v6.0

Method: targets predicted by MirTarget, scored from 50 to 100; a score above 80 is most likely real

Predicted targets, score 80 to 90 (49):
Ahnak, Arhgap21, Atg12, Bmp5, Cacna1b, Ccdc81, Cfhr4, Chmp3, Dcdc2a, Depdc1b, Dsc2, Dusp22, Fxr2, G3bp1, Grb2, Gxylt1, Kbtbd2, Khdrbs2, Krit1, Maob, Mark1, Mtfmt, Nemp1, Nphs2, Nus1,
Pam, Pcdha4, Ppp1r14c, Ppp1r3b, Prmt8, Ptrh2, Rabgap1, Rad54l2, Rnf19a, Shroom3, Slc25a46, Slf2, Spsb4, Stard6, Stx1b, Tceal8, Tgs1, Tmed9, Tpbg, Trak1, Usp25, Usp32, Zc3h7b, Zcchc10

Predicted targets, score 90 to 100 (19):
Btnl7, Oas3, Thrb, Gca, Mylk, Ptprj, Capzb, B3galt5, Dusp10, Csnk1g3, Srsf4, Tent4b, Btnl5, Epha4, Ppp1r42, Acvr1b, Arhgap12, Blcap, Stard13
